Organism: Homo sapiens
Source: miEAA, MNDR precursor

microRNAs (15):
- hsa-mir-10a
- hsa-mir-126
- hsa-mir-130a
- hsa-mir-132
- hsa-mir-146a
- hsa-mir-155
- hsa-mir-192
- hsa-mir-20b
- hsa-mir-21
- hsa-mir-212
- hsa-mir-335
- hsa-mir-363
- hsa-mir-505
- hsa-mir-518f
- hsa-mir-628

microRNA set: Gait ataxia
